pachyonychia congenita 4
Homo sapiens, GenCC gene-disease validity submissions

Identifier: MONDO:0014325

Genes (1):
- KRT6B (keratin 6B): moderate (autosomal dominant, Ambry Genetics); strong (autosomal dominant, Genomics England PanelApp); strong (autosomal dominant, Labcorp Genetics (formerly Invitae)) PMID:9618173 PMID:16250206; strong (autosomal dominant, PanelApp Australia) PMID:31823354
